Compound: PD075139
Species: Homo sapiens
Database: Probes & Drugs

Targets (7):
- GRIN1 (glutamate ionotropic receptor NMDA type subunit 1): biochemical pActivity 5.3
- GRIN2A (glutamate ionotropic receptor NMDA type subunit 2A): biochemical pActivity 5.3
- GRIN2B (glutamate ionotropic receptor NMDA type subunit 2B): biochemical pActivity 5.3
- GRIN2C (glutamate ionotropic receptor NMDA type subunit 2C): biochemical pActivity 5.3
- GRIN2D (glutamate ionotropic receptor NMDA type subunit 2D): biochemical pActivity 5.3
- GRIN3A (glutamate ionotropic receptor NMDA type subunit 3A): biochemical pActivity 5.3
- GRIN3B (glutamate ionotropic receptor NMDA type subunit 3B): biochemical pActivity 5.3
